camk1d
Homo sapiens, Harmonizome dataset GeneRIF Biological Term Annotations

calcium/calmodulin-dependent protein kinase ID. This gene is a member of the calcium/calmodulin-dependent protein kinase 1 family, a subfamily of the serine/threonine kinases. The encoded protein is a component of the calcium-regulated calmodulin-dependent protein kinase cascade. It has been associated with multiple processes including regulation of granulocyte function, activation of CREB-dependent gene transcription, aldosterone synthesis, differentiation and activation of neutrophil cells, and apoptosis of erythroleukemia cells. Alternatively spliced transcript variants encoding different isoforms of this gene have been described. [provided by RefSeq, Jan 2015] (NCBI Entrez Gene Database, 57118)

Set type: biological term
Association: gene-biological term associations from literature-supported statements describing functions of genes
Measurement: association by literature curation

Genes (2):
- CAMK1D (calcium/calmodulin dependent protein kinase ID)
- CDKAL1 (CDKAL1 threonylcarbamoyladenosine tRNA methylthiotransferase)
